Organism: Mus musculus
Source: Gene Ontology annotations
Aspect: biological process
Evidence codes: IBA biological aspect of ancestor; IDA direct assay; IEA electronic annotation; IGI genetic interaction; IMP mutant phenotype; ISO sequence orthology; ISS sequence or structural similarity

Genes annotated directly (32):
- Adgrl1 (adhesion G protein-coupled receptor L1): acts upstream of or within, IDA PMID:24613359
- Grid2 (glutamate receptor, ionotropic, delta 2): involved in, IEA; ISO
- Cux2 (cut-like homeobox 2): involved in, IMP (occurs in cortical layer II; occurs in cortical layer III) PMID:20510857
- Dlg5 (discs large MAGUK scaffold protein 5): involved in, IMP PMID:25232112
- Srpx2 (sushi-repeat-containing protein, X-linked 2): involved in, ISS; IBA; ISO; IEA
- Ephb2 (Eph receptor B2): involved in, IMP PMID:14691139; IDA PMID:21029865; ISO; IEA
- Lrtm1 (leucine-rich repeats and transmembrane domains 1): acts upstream of or within, IDA PMID:24613359
- Lrrc4b (leucine rich repeat containing 4B): involved in, IDA PMID:21940441; IBA
- Nrxn1 (neurexin I): acts upstream of or within, IGI with Cbln1 (positively regulates synapse assembly) PMID:21356198; IGI with Cbln2 (positively regulates synapse assembly) PMID:21356198
- Wnt7a (WNT family member 7A): acts upstream of or within, IDA (positively regulates synapse assembly) PMID:9405095 | involved in, IEA; ISO
- Bhlhb9 (basic helix-loop-helix domain containing, class B9): involved in, IDA (occurs in cerebral cortex; occurs in Ammon's horn) PMID:21199326
- Nlgn3 (neuroligin 3): involved in, IMP PMID:21642956; ISS; ISO
- Ephb1 (Eph receptor B1): involved in, IMP PMID:14691139; IEA
- Lrrn1 (leucine rich repeat protein 1, neuronal): acts upstream of or within, IDA PMID:24613359
- Xlr3b (X-linked lymphocyte-regulated 3B): involved in, IMP (occurs in cortical layer II; occurs in cortical layer III) PMID:20510857
- Lrtm2 (leucine-rich repeats and transmembrane domains 2): acts upstream of or within, IDA PMID:24613359
- Slitrk2 (SLIT and NTRK-like family, member 2): involved in, IDA PMID:25989451; IBA
- Ghrl (ghrelin): acts upstream of or within, IMP (positively regulates synapse assembly) PMID:16491079; ISO | involved in, ISS; IBA
- Lrrn3 (leucine rich repeat protein 3, neuronal): acts upstream of or within, IDA PMID:24613359
- Syndig1 (synapse differentiation inducing 1): involved in, IDA PMID:20152115; IBA; ISO; IEA
- Cbln2 (cerebellin 2 precursor protein): acts upstream of or within, IDA (positively regulates synapse assembly) PMID:21356198
- Ephb3 (Eph receptor B3): involved in, IMP PMID:14691139; IEA
- Bdnf (brain derived neurotrophic factor): involved in, IEA; ISO
- Il1rapl1 (interleukin 1 receptor accessory protein-like 1): involved in, IDA PMID:25908590
- Ptprd (protein tyrosine phosphatase receptor type D): involved in, IDA PMID:25908590; IDA PMID:25989451
- Cbln1 (cerebellin 1 precursor protein): acts upstream of or within, IDA (positively regulates synapse assembly) PMID:21356198; IGI with Nrxn1 (positively regulates synapse assembly) PMID:21356198
- Il1rap (interleukin 1 receptor accessory protein): involved in, IDA PMID:25908590
- Xlr4b (X-linked lymphocyte-regulated 4B): involved in, IMP (occurs in cortical layer II; occurs in cortical layer III) PMID:20510857
- Nlgn1 (neuroligin 1): acts upstream of or within, IDA (positively regulates synapse assembly) PMID:21356198 | involved in, ISS; ISO
- Nlgn2 (neuroligin 2): involved in, ISS; ISO; IEA
- Efna5 (ephrin A5): involved in, IDA (occurs in hippocampus stratum radiatum) PMID:19036963
- Asic2 (acid-sensing ion channel 2): acts upstream of or within, IMP (positively regulates synapse assembly) PMID:19571134

Genes annotated directly: involved in, ISO; IEA (7):
- Adnp (activity-dependent neuroprotective protein)
- Eef2k (eukaryotic elongation factor-2 kinase)
- St8sia2 (ST8 alpha-N-acetyl-neuraminide alpha-2,8-sialyltransferase 2)
- Oxt (oxytocin)
- Actr3 (ARP3 actin-related protein 3)
- Stau2 (staufen double-stranded RNA binding protein 2)
- Thbs2 (thrombospondin 2)

Genes annotated directly: involved in, ISO (9):
Dlg4, Iqsec1, Iqsec2, Opcml, Oxtr, Pik3r1, Prkca, Slit2, Ube2v2

Genes annotated directly: involved in, IBA (8):
- Clstn1 (calsyntenin 1)
- Clstn2 (calsyntenin 2)
- Clstn3 (calsyntenin 3)
- Slitrk1 (SLIT and NTRK-like family, member 1)
- Slitrk3 (SLIT and NTRK-like family, member 3)
- Slitrk4 (SLIT and NTRK-like family, member 4)
- Slitrk5 (SLIT and NTRK-like family, member 5)
- Slitrk6 (SLIT and NTRK-like family, member 6)

Further genes annotated to more specific terms (8):
- Vstm5 (V-set and transmembrane domain containing 5)
- Musk (muscle, skeletal, receptor tyrosine kinase)
- Sema4a (sema domain, immunoglobulin domain (Ig), transmembrane domain (TM) and short cytoplasmic domain, (semaphorin) 4A)
- Agrn (agrin)
- Gsk3b (glycogen synthase kinase 3 beta)
- Cdkl5 (cyclin dependent kinase like 5)
- Lrrc4c (leucine rich repeat containing 4C)
- Sema4d (sema domain, immunoglobulin domain (Ig), transmembrane domain (TM) and short cytoplasmic domain, (semaphorin) 4D)

GO term: positive regulation of synapse assembly
Any process that activates, maintains or increases the frequency, rate or extent of synapse assembly, the aggregation, arrangement and bonding together of a set of components to form a synapse.
Identifier: GO:0051965
Synonyms: positive regulation of synapse biogenesis; positive regulation of synaptogenesis; up regulation of synapse assembly; up-regulation of synapse assembly; upregulation of synapse assembly
Parent terms: is a positive regulation of nervous system development; is a regulation of synapse assembly; is a positive regulation of cell junction assembly
Regulates: positively regulates synapse assembly
Child terms with annotated genes: positive regulation of synaptic assembly at neuromuscular junction (3); positive regulation of excitatory synapse assembly (6); positive regulation of inhibitory synapse assembly (3)
